# round forehead

Organism: Mus musculus
Source: Mouse Genome Informatics, Mammalian Phenotype annotations of single-gene genotypes

forehead appearance is more circular than usual as viewed from the front

Genes whose perturbation gives this phenotype (2):
- Lrp2 (low density lipoprotein receptor-related protein 2): Lrp2<27SH>/Lrp2<27SH> PMID:22555591
- Cdk2ap1 (cyclin dependent kinase 2 associated protein 1): Cdk2ap1<tm1Dtw>/Cdk2ap1<tm1Dtw> PMID:19229340

Identifier: MP:0030046
Synonyms: round forehead appearance; round forehead shape; rounded forehead
Parent terms: is a abnormal forehead shape
